# GOMF_HYDROLASE_ACTIVITY_ACTING_ON_CARBON_NITROGEN_BUT_NOT_PEPTIDE_BONDS_IN_LINEAR_AMIDINES

Organism: Homo sapiens
Source: MSigDB 2026.2.Hs, GO molecular function

hydrolase activity, acting on carbon-nitrogen (but not peptide) bonds, in linear amidines

Members (9):
- DDAH1 (dimethylarginine dimethylaminohydrolase 1)
- ALLC (allantoicase)
- AGMAT (agmatinase (putative))
- PADI4 (peptidyl arginine deiminase 4)
- PADI1 (peptidyl arginine deiminase 1)
- PADI3 (peptidyl arginine deiminase 3)
- PADI2 (peptidyl arginine deiminase 2)
- ARG1 (arginase 1)
- ARG2 (arginase 2)

Exact source: GO:0016813
